Organism: Macaca mulatta
Source: Gene Ontology annotations
Aspect: molecular function
Evidence codes: IBA biological aspect of ancestor

Genes annotated directly (2):
- BCAP29 (B cell receptor associated protein 29): enables, IBA
- BCAP31 (B cell receptor associated protein 31): enables, IBA

GO term: protein translocation chaperone activity
Binding to the exposed unfolded portion of a polypeptide as it emerges from a membrane translocation channel/pore to drive its unidirectional transport across a membrane. Iterative cycles of ATP-dependent binding/rebinding by the chaperone prevents back sliding and drive vectorial transport.
Identifier: GO:0140388
Parent terms: is a protein carrier activity; is a ATP-dependent activity
